# interleukin-11 receptor activity (GO:0004921)

Organism: Rattus norvegicus
Source: miEAA, GO Annotations indirect mature

microRNAs (1):
rno-miR-17-5p
